Organism: Caenorhabditis elegans
Source: Gene Ontology annotations
Aspect: molecular function
Evidence codes: IEA electronic annotation

Genes annotated directly (2):
- aman-2 (Alpha-mannosidase): enables, IEA
- aman-3 (Alpha-mannosidase): enables, IEA

Further genes annotated to more specific terms (9):
aman-1, C33G3.4, C47E12.3, F10C2.5, mans-1, mans-2, mans-3, mans-4, ZC506.1

GO term: mannosidase activity
Catalysis of the hydrolysis of mannosyl compounds, substances containing a group derived from a cyclic form of mannose or a mannose derivative.
Identifier: GO:0015923
Parent terms: is a hydrolase activity, hydrolyzing O-glycosyl compounds
Child terms with annotated genes: alpha-mannosidase activity (10); beta-mannosidase activity (1)
